Mesenchymal stromal cell, Skeletal muscle
Homo sapiens, CellMarker 2.0

Cell Ontology: CL:2000061
Papers: A Human Skeletal Muscle Atlas Identifies the Trajectories of Stem and Progenitor Cells across Development and from Human Pluripotent Stem Cells. Cell stem cell 2020 (PMID 32396864) | Isolation of blood-vessel-derived multipotent precursors from human skeletal muscle. Journal of visualized experiments : JoVE 2014 (PMID 25177794)
Tissue: Skeletal muscle
Condition: normal

Marker genes (5):
- THY1 (Thy-1 cell surface antigen): reported as CD90; experiment (PMID 25177794)
- CD44 (CD44 molecule (IN blood group)): experiment (PMID 25177794)
- ITGB1 (integrin subunit beta 1): reported as CD29; experiment (PMID 25177794)
- ENG (endoglin): experiment (PMID 25177794)
- NT5E (5'-nucleotidase ecto): reported as CD73; experiment (PMID 25177794, 32396864)
